GO term: regulation of triglyceride biosynthetic process
Species: Rattus norvegicus
Database: Gene Ontology annotations
Description: Any process that modulates the rate, frequency, or extent of triglyceride biosynthesis. Triglyceride biosynthesis is the collection of chemical reactions and pathways resulting in the formation of triglyceride, any triester of glycerol.
Identifier: GO:0010866
Synonyms: regulation of triacylglycerol biosynthetic process
Parent terms: is a regulation of lipid biosynthetic process; is a regulation of triglyceride metabolic process
Regulates: regulates triglyceride biosynthetic process
Child terms with annotated genes: positive regulation of triglyceride biosynthetic process (19); negative regulation of triglyceride biosynthetic process (6)
Aspect: biological process
Evidence codes: ISO sequence orthology; ISS sequence or structural similarity

Genes annotated directly (2):
- Thrsp (thyroid hormone responsive): involved in, ISO
- C3 (complement C3): involved in, ISS; ISO

Further genes annotated to more specific terms (25):
- Acsl5 (acyl-CoA synthetase long-chain family member 5)
- Apoc3 (apolipoprotein C3)
- Cnep1r1 (CTD nuclear envelope phosphatase 1 regulatory subunit 1)
- Ctdnep1 (CTD nuclear envelope phosphatase 1)
- Dgat1 (diacylglycerol O-acyltransferase 1)
- Dgat2 (diacylglycerol O-acyltransferase 2)
- Gpam (glycerol-3-phosphate acyltransferase, mitochondrial)
- Gpld1 (glycosylphosphatidylinositol specific phospholipase D1)
- Kat5 (lysine acetyltransferase 5)
- Ldlr (low density lipoprotein receptor)
- Mfsd2a (MFSD2 lysolipid transporter A, lysophospholipid)
- Mir30c1 (microRNA 30c-1)
- Mir30c2 (microRNA 30c-2)
- Nr1h2 (nuclear receptor subfamily 1, group H, member 2)
- Nr1h3 (nuclear receptor subfamily 1, group H, member 3)
- Nr1h4 (nuclear receptor subfamily 1, group H, member 4)
- Plin5 (perilipin 5)
- Rgn (regucalcin)
- Scarb1 (scavenger receptor class B, member 1)
- Sik1 (salt-inducible kinase 1)
- Sirt1 (sirtuin 1)
- Slc27a1 (solute carrier family 27 member 1)
- Srebf1 (sterol regulatory element binding transcription factor 1)
- Tcf7l2 (transcription factor 7 like 2)
- Tmx1 (thioredoxin-related transmembrane protein 1)
